NUP153 (Homo sapiens): relations recorded in MSigDB transcription factor motif sets

NUP153 has its expression controlled by CEBPA; E2F1; GABPA; GABPB2; MYC; MYCN; SP1; TFDP1; TLX2.